Set: 17428335-tableS5c
Species: Homo sapiens
Database: Harmonizome dataset GeneSigDB Published Gene Signatures
Study: PMID:17428335
Link: http://genesigdb.org/genesigdb/signaturedetail.jsp?signatureId=17428335-tableS5c
Set type: PubMedID
Association: gene-PubMedID associations by PubMedID of publication reporting gene signature
Measurement: association by data aggregation

Genes (41):
- AARS1 (alanyl-tRNA synthetase 1)
- BRCA2 (BRCA2 DNA repair associated)
- BTD (biotinidase)
- BTG2 (BTG anti-proliferation factor 2)
- C4A (complement C4A (Chido/Rodgers blood group))
- CD3D (CD3 delta subunit of T-cell receptor complex)
- CDKN1B (cyclin dependent kinase inhibitor 1B)
- COL4A6 (collagen type IV alpha 6 chain)
- DHRS4 (dehydrogenase/reductase 4)
- EXPH5 (exophilin 5)
- GALK1 (galactokinase 1)
- GMFB (glia maturation factor beta)
- GNAS (GNAS complex locus)
- GREM1 (gremlin 1, DAN family BMP antagonist)
- GTPBP4 (GTP binding protein 4)
- HPN (hepsin)
- HSPE1 (heat shock protein family E (Hsp10) member 1)
- HSPG2 (heparan sulfate proteoglycan 2)
- HSPH1 (heat shock protein family H (Hsp110) member 1)
- IL6ST (interleukin 6 cytokine family signal transducer)
- ITPR1 (inositol 1,4,5-trisphosphate receptor type 1)
- KCNG1 (potassium voltage-gated channel modifier subfamily G member 1)
- KCNJ15 (potassium inwardly rectifying channel subfamily J member 15)
- KIFAP3 (kinesin associated protein 3)
- LTBR (lymphotoxin beta receptor)
- MAD2L1 (mitotic arrest deficient 2 like 1)
- MMP15 (matrix metallopeptidase 15)
- NFIC (nuclear factor I C)
- NRG1 (neuregulin 1)
- PDCD4 (programmed cell death 4)
- PITX2 (paired like homeodomain 2)
- PLAG1 (PLAG1 zinc finger)
- RPL18 (ribosomal protein L18)
- RPS6 (ribosomal protein S6)
- TAL1 (TAL bHLH transcription factor 1, erythroid differentiation factor)
- TDG (thymine DNA glycosylase)
- THBS2 (thrombospondin 2)
- TIMP2 (TIMP metallopeptidase inhibitor 2)
- WASF2 (WASP family member 2)
- YWHAQ (tyrosine 3-monooxygenase/tryptophan 5-monooxygenase activation protein theta)
- ZNF217 (zinc finger protein 217)
